ANKRD1 (Homo sapiens): relations recorded in curated interaction databases

ANKRD1 interacts with APPL1 (IntAct/BioGRID) [PMID 23414517]; ARHGDIB (IntAct/BioGRID) [PMID 23414517]; ASH2L (IntAct/BioGRID) [PMID 23414517]; CDCA7L (IntAct/BioGRID) [PMID 32296183]; DNAJB6 (IntAct/BioGRID) [PMID 23414517]; DST (IntAct/BioGRID) [PMID 23414517]; DYSF (IntAct/BioGRID) [PMID 23414517]; LRPPRC (IntAct/BioGRID) [PMID 23414517]; MAPRE3 (IntAct/BioGRID) [PMID 32296183]; MEOX2 (BioGRID) [PMID 32296183]; MYBPC1 (IntAct/BioGRID) [PMID 23414517]; MYC (BioGRID) [PMID 36424410]; MYL1 (IntAct/BioGRID) [PMID 23414517]; MYOM2 (IntAct/BioGRID) [PMID 23414517]; MYPN (BioGRID) [PMID 11309420, 14583192]; NAGK (IntAct/BioGRID) [PMID 32296183]; PDE4DIP (IntAct) [PMID 21569246]; PRKN (BioGRID) [PMID 35256949]; REPS1 (IntAct/BioGRID) [PMID 23414517]; SPANXN2 (IntAct/BioGRID) [PMID 32296183]; TRIM55 (BioGRID) [PMID 18157088]; TRIM63 (BioGRID) [PMID 18157088]; TTN (IntAct/BioGRID) [PMID 14583192, 23414517]; TULP3 (IntAct/BioGRID) [PMID 23414517]; UBE2O (BioGRID) [PMID 26186194].
ANKRD1 interacts with ZNF446 (IntAct/BioGRID) [PMID 32296183].